Organism: Mus musculus
Source: MSigDB 2026.2.Mm, Mammalian Phenotype Ontology

Members (17):
- Calhm2 (calcium homeostasis modulator family member 2)
- Camk2a (calcium/calmodulin-dependent protein kinase II alpha)
- Capza2 (capping actin protein of muscle Z-line subunit alpha 2)
- Chrna7 (cholinergic receptor, nicotinic, alpha polypeptide 7)
- Cry1 (cryptochrome circadian regulator 1)
- Dlg4 (discs large MAGUK scaffold protein 4)
- Frrs1l (ferric-chelate reductase 1 like)
- Grin2d (glutamate receptor, ionotropic, NMDA2D (epsilon 4))
- Hprt1 (hypoxanthine phosphoribosyltransferase 1)
- Itm2b (integral membrane protein 2B)
- Ldlr (low density lipoprotein receptor)
- Ntrk1 (neurotrophic tyrosine kinase, receptor, type 1)
- Rnf13 (ring finger protein 13)
- Rtl4 (retrotransposon Gag like 4)
- Slc6a1 (solute carrier family 6 (neurotransmitter transporter, GABA), member 1)
- Son (Son DNA binding protein)
- Thoc2 (THO complex 2)

Gene list: MP_IMPAIRED_SPATIAL_WORKING_MEMORY
impaired ability to spontaneously process spatial location information in order to navigate or perform other behavior using such location cues, without previous encounters or training at that location
Exact source: MP:0014370
